amp
Homo sapiens, Harmonizome dataset GeneRIF Biological Term Annotations

Set type: biological term
Association: gene-biological term associations from literature-supported statements describing functions of genes
Measurement: association by literature curation

Genes (141):
PGF, PTGS2, AKAP7, PSEN2, APP, MAGEA11, AZGP1, PTH, PPP2CA, ATM, RETN, PTGER4, AVPR2, BRAF, RNASE3, ADRB2, CFTR, CHRM3, HIF1A, IL1B, PRKAG3, ORAI1, AMPD2, IL5, DDX3X,
CYP2E1, AMPD1, AK2, TGFB1, BPNT2, CALCA, CRHR2, ATF4, LCK, UCHL1, AKT1, PDE5A, PTGER2, TP53, EP300, PRKAA1, PSEN1, FOXO3, HINT1, DIABLO, SOCS3, CLCN5, PRKCZ, PBX1, AK7,
CAMKK2, ACTA2, CNR1, AMPD3, GATA3, RAF1, NFATC1, PKD1, MAPK1, MPPED2, RAP2B, STIM1, HINT2, CRH, ADIPOQ, STAT6, SRD5A1, IGF1, ADORA2A, CCND1, ADCY8, FSHR, RLN2, CNR2, ADM,
TBX21, KNG1, DRD1, PRKAA2, RNASEL, NR3C1, NRTN, ADORA1, FLT1, HAMP, IL17F, PLCE1, CRTC2, NUDT5, PDE2A, STAT1, PDE4D, APRT, STK11, ADRA2C, GNAS, NDEL1, CRHR1, FBP2, MMP1,
NHERF1, GPR4, RPS3A, LIPC, PRKAG2, NUDT9, HRH1, ENTPD1, AK1, PDE4A, FNDC5, ADCY6, PDP1, PRKAG1, MTOR, DRD2, AK8, CREM, BDNF, FBP1, CREB1, CDK4, TSHR, COL1A1, HRH2,
PRKAR1A, MAPK3, VIP, OXGR1, VDR, GRPR, OLR1, NT5E, SFTPA1, LHCGR, PPCS, RAP1A, PRKAB1, CDC42, GFRA2, F2RL1
